Organism: Xenopus tropicalis
Source: Gene Ontology annotations
Aspect: biological process
Evidence codes: IBA biological aspect of ancestor

Genes annotated directly (1):
- arl6ip5 (ARF like GTPase 6 interacting protein 5): involved in, IBA

Further genes annotated to more specific terms (40):
- ankrd13a (ankyrin repeat domain 13A)
- ankrd13b (ankyrin repeat domain 13B)
- appl2 (adaptor protein, phosphotyrosine interacting with PH domain and leucine zipper 2)
- arhgap1 (Rho GTPase activating protein 1)
- arhgap8 (Rho GTPase activating protein 8)
- cbarp (CACN subunit beta associated regulatory protein)
- chga (chromogranin A)
- commd1 (copper metabolism domain containing 1)
- crhbp (corticotropin releasing hormone binding protein)
- dysf (dysferlin)
- fmr1 (fragile X messenger ribonucleoprotein 1)
- foxo1 (forkhead box O1)
- il1rapl1 (interleukin 1 receptor accessory protein like 1)
- kcnrg (potassium channel regulator)
- lgals3 (lectin, galactoside-binding, soluble, 3)
- LOC100496148 (galectin-4)
- LOC116406955 (galectin-3-like)
- lrpap1 (LDL receptor related protein associated protein 1)
- lypla1 (lysophospholipase 1)
- lyplal1 (lysophospholipase-like 1)
- nedd4l (NEDD4 like E3 ubiquitin protein ligase)
- nos1 (nitric oxide synthase 1)
- npvf (neuropeptide VF precursor)
- pid1 (phosphotyrosine interaction domain containing 1)
- pln (phospholamban)
- ptger3 (prostaglandin E receptor 3)
- rap1a (RAP1A, member of RAS oncogene family)
- rap1b (RAP1B, member of RAS oncogene family)
- rhbdf1 (rhomboid 5 homolog 1)
- rhbdf2 (rhomboid 5 homolog 2)
- rubcn (RUN domain and cysteine-rich domain containing, Beclin 1-interacting protein)
- sergef (secretion regulating guanine nucleotide exchange factor)
- svip (small VCP/p97-interacting protein)
- syt11 (synaptotagmin 11)
- syt4 (synaptotagmin 4)
- unc119 (unc-119 lipid binding chaperone)
- wnk1 (WNK lysine deficient protein kinase 1)
- wnk2 (WNK lysine deficient protein kinase 2)
- wnk3 (WNK lysine deficient protein kinase 3)
- wnk4 (WNK lysine deficient protein kinase 4)

GO term: negative regulation of transport
Any process that stops, prevents, or reduces the frequency, rate or extent of the directed movement of substances (such as macromolecules, small molecules, ions) into, out of or within a cell, or between cells, by means of some agent such as a transporter or pore.
Identifier: GO:0051051
Synonyms: down regulation of transport; down-regulation of transport; downregulation of transport
Parent terms: is a negative regulation of biological process; is a regulation of transport
Regulates: negatively regulates transport
Child terms with annotated genes: negative regulation of intracellular transport (3); negative regulation of transporter activity (2); negative regulation of transmembrane transport (5); negative regulation of monoatomic ion transport (10); negative regulation of endocytosis (9); negative regulation of secretion (15); negative regulation of protein transport (8); negative regulation of amine transport (1)
